microRNA set: ITPK1
Species: Gallus gallus
Database: miEAA, miRTarBase mature

microRNAs (2):
- gga-miR-199-5p
- gga-miR-23b-5p
